renal outer medulla development (GO:0072054)
Rattus norvegicus, miEAA, GO Annotations indirect mature

microRNAs (1):
rno-miR-200a-3p
